Organism: Mus musculus
Source: DoRothEA, low-confidence levels D and E
Confidence scale: A (highest, curated) to E (lowest, predicted from motifs or co-expression)

Confidence E, positive mode of regulation (415):
Sgk2, Tmem126a, Znhit3, Drd2, Gask1a, Mlxip, Rgma, Ssr1, Vezt, Nrdc, Sh3glb2, Pmpcb, Siah3, Prex2, Fam174c, Tcf4, Tas2r125, Srp54b, Slco1b2, Clstn3, Fndc7, Slc35f4, Pou2f1, Txk, Zmpste24,
Prmt8, Prkar1a, Fyn, Pik3c2a, Or2w1b, Atp9b, Kcnj13, Samd10, Rgmb, Rp1, Mroh6, Ms4a6d, Pcx, Cdhr1, Tmem263, Dtd1, Cox7b, Mcm3ap, Zfp354a, Mff, Dnajc2, Heg1, 4930503L19Rik, Fbxo25, Sall4,
Tspan18, Rnf149, Tdrd3, Sh3tc2, Egln1, Klrb1f, Mga, Slc2a13, Stard13, Ttll12, Slc35a1, Cep192, Ehmt2, Muc16, Nrbp1, Fkbp2, Cep15, Appl1, Tex101, Cngb1, Bloc1s5, Tbc1d9b, Nyap1, Foxred2, Sphk1,
Chd2, Defb34, Shoc2, Entpd2, Fbxw7, Srgap3, Or2h2c, Rab30, Arrdc4, Cry2, Scn1a, Tas2r110, Elmo1, Ubr2, Slc25a25, Chrna2, Gda, Oscp1, Pik3cb, Tas2r116, Tas2r140, Adarb2, Klrb1c, Eif3h, Anks4b,
Gpr137, U2af1, Gpr75, Or7a40, Rab3gap1, Prpf6, Inhba, Tas2r113, 5730409E04Rik, Anapc15-ps, Flacc1, Serpini2, Lrrc17, Klrb1a, Nkain4, Shank2, Cyb5a, Cyfip2, Scn3b, Or2w1, Cfap61, Lancl2, Ms4a14, Pcdh10, Or7a38,
Defb22, Nmrk1, Or8s16, Spats2l, Ptdss1, Myocd, Shroom3, Tas2r123, Ucp2, Mid2, Raet1d, Raet1e, Clec11a, Tas2r103, Itfg2, Tmem45b, Ergic3, Fignl2, Sis, Sec16b, Cdh18, Mtdh, Sel1l, Aacs, Cenpi,
Pcdh18, Mdga1, Trappc6b, Gng8, Tiprl, Frmpd3, Slc46a3, Dock2, Prss2, 1110004F10Rik, Tmem69, Hyal3, Brf2, Epm2a, Crls1, Mrpl51, Noazfp, Pfdn4, Wdfy4, Chd3, Ppp2r5e, Lix1, Mitf, Abhd16b, Adam17,
Mtap, Tll2, Pam, Myo3b, Or2h2b, Dnah6, Aldh1b1, Rdh13, Tcaf2, Mgam, Fam135a, Or2h1, Klrb1b, Umad1, Trpv3, Or7a36, 9330159F19Rik, Wdr27, Mon2, Igsf1, Slc17a1, Zfp382, Atp10b, Pde4d, Setd4,
Ntm, Prss1, Asb3, Pkhd1, Fat4, Tlcd4, Zfp64, Sgcz, Slfn4, Wipf2, Ostf1, Defb15, Slc7a13, Mllt6, Serac1, Bank1, Sel1l3, Naif1, Or7a42, Hdac9, Ap1s2, Tmco5a, Nucb2, Hspa9, Npas4,
Ppef1, Fut10, Tas2r117, Hivep3, Sec23ip, Tm9sf1, Try10, Hectd4, Rln1, Ncapd2, Zfp853, Tigd2, Usp40, Ntng1, Catspere1, Muc20, Snap91, Plagl1, Scimp, Ms4a6c, Pcdhgc4, Map7, Cenpc1, Pdgfc, Muc15,
Bmp2k, Sp1, Napg, Btbd3, Tas2r115, Kif5c, Zfp78, Ddx3y, Zfp1, Slf2, Ppp4r1, Duoxa1, Kctd6, Slfn2, Tekt3, Palb2, Qtrt2, Nccrp1, Srp54a, Klhl20, Shroom4, Or2b6, Zfp142, Cyp4x1, Gip,
Rpl21, Cybc1, Exoc4, Kank1, Anapc15, Or2h1b, Tbc1d10a, Pde12, Jhy, Try5, Syne1, Gstk1, Zbtb3, Thtpa, Fer, Smarcc1, Dexi, Cep350, Usp9y, Galnt7, Macrod2, Acsl5, Mlkl, Nid2, Angptl3,
Mib2, Heph, Dock10, Spata7, Grwd1, Plekha5, Slc4a5, Grm7, Slfn3, Hpcal1, Kif20b, Cpq, Vtcn1, Csnk1g3, Ivd, Myom3, Ddr1, Clasp1, Med12l, Thsd7a, Dmd, Lrrc23, Mthfd2l, Stambp, Ctxn3,
Meox1, Gpr87, Pkm, Dytn, Dntt, Rin2, Gls, Dctn5, Ptpn12, Sel1l2, Prr27, Armcx1, Brinp2, Anxa10, Tle4, Hnrnpr, Chrm5, Parp11, Cep290, Trpm3, Krt80, Tas2r129, Ddhd1, Pcdh11x, Hormad2,
Zfhx3, Lrrc2, Psat1, Bdnf, Prss3, Acsf3, Unc13b, Hyal1, Impg2, Tomm70a, Cacnb2, Thsd7b, Hmgn1, Pias4, Phtf1, Try4, Khsrp, Gramd2b, Hat1, Ddx42, Smg6, Zbtb14, Kcnt2, Mideas, Cfap65,
Zscan26, Nrip2, Zg16, Aifm2, 1700001O22Rik, Gpbp1, Slfn1, Ssu2, Tox2, Anks1b, Rab4b, Oprm1, Ugt2a3, Rcan1, Prokr2, Srp54c, Ogdh, Rex1bd, Cox18, Med19, Trim31, Ms4a6b, Mgst1, Picalm, Klrb1,
Cngb3, Dpp10, Ncald, Pxt1, Hhla1, Ermap, Kif5b, Nck2, Tas2r109, Cnot1, Ppp6r2, Pde4c, Alg3, Gpam, Akap9

Transcription factor: Rax (retina and anterior neural fold homeobox)
